esophagus smooth muscle contraction
Mus musculus, Gene Ontology annotations

A process in which force is generated within smooth muscle tissue, resulting in a change in muscle geometry. This process occurs in the esophagus. Force generation involves a chemo-mechanical energy conversion step that is carried out by the actin/myosin complex activity, which generates force through ATP hydrolysis. The esophagus is the muscular membranous segment between the pharynx and the stomach in the upper gastrointestinal tract.

Identifier: GO:0014846
Parent terms: is a gastro-intestinal system smooth muscle contraction
Aspect: biological process
Evidence codes: IEA electronic annotation; IGI genetic interaction

Genes annotated directly (2):
- Sulf1 (sulfatase 1): involved in, IGI with Sulf2 PMID:17720696; IEA
- Sulf2 (sulfatase 2): involved in, IGI with Sulf1 PMID:17720696; IEA
